Organism: Homo sapiens
Source: Harmonizome dataset Klijn et al., Nat. Biotechnol., 2015 Cell Line Gene Expression Profiles
Set type: cell line
Association: gene-cell line associations by differential expression of gene across cell lines
Measurement: gene expression by RNA-seq

High expression (630):
CYP2D7, ALPK1, MOV10, EMC1, CRLS1, SUGP1, TANC1, TMEM240, TEF, C22orf46P, FKRP, FBXO2, ITSN1, DOCK11, CYP2D6, KPNA6, TLCD2, TOB2, TNFRSF1A, CFAP410, TGM1, MNMIP1, MAP2K4, FBXO44, ADGRB2,
CREBBP, NUMBL, PLIN4, LRRC61, PFKL, FAM234A, CHD8, UPF1, VASN, ANKFY1, GTF3C1, LMNTD2, KIF9-AS1, H19, LOC692247, EXOC6B, ZFAND3, FLNC, KATNIP, ACTR3C, GFOD3P, AP2A1, POFUT2, TMEM200B, SPOCK1,
RNF10, DGCR2, LOC642852, REC8, ZFP41, UBFD1, HDAC3, RAB11FIP3, MRPL28, ILRUN, PLA2G15, PTPRS, RBSN, PLD3, MYRF, SPTAN1, WDR44, HSPA1A, CARNS1, LDLRAD2, ICOSLG, XYLT2, PLOD2, PEX6, ADGRG6,
ZNF654, CLSTN3, MRNIP, LEMD2, RNF111, HSPA1B, SLC66A1, ZNF512B, GLIS2, HSPG2, DIPK2A, LRRC41, KLC3, UBC, SCNN1D, ZC3H7B, ZFPM1, SLC16A3, LUZP1, SMYD4, ROGDI, RAI1, KLHL27, PIGQ, CDAN1,
PLCG1, ZNF132, KIAA0753, EIF4G3, SLC25A22, ARHGAP35, PITPNA, ZNF880, LOC100129534, GALNS, CEP104, SSR4P1, SHC1, SH3BP5, NEO1, LMLN, LPIN3, TMEM131, HEG1, LINC00630, B4GALT7, AZIN2, BAIAP2, FBXO42, SIRT3,
AHDC1, LRRC47, PHTF1, EEF1A2, SMG6, AFF4, NFE2L1, AFAP1, MAP7D1, CDH23, GJC2, PNPLA2, LMAN2L, NNAT, MEIS2, ARHGAP17, CCDC134, LOC100653137, NCOA7, MAML1, ALDOA, C1RL, NLGN2, KDM6A, EPHA2,
BRD8, ADAM10, TSNAXIP1, DMWD, ARHGEF26, COLGALT1, PAFAH1B1, PLEKHA7, ZYG11B, NSF, INAFM1, STAU1, SUPT6H, CAMK2A, GFPT2, NCOR2, TNXB, SLX4, ACADVL, ZNF446, KLHL22, ZNF346, TBC1D9B, GFOD1, HTATSF1P2,
RNF216P1, SIK2, ZSWIM1, KCTD11, CYSTM1, CCDC85C, AOC2, C1R, CLBA1, ZZEF1, PPP1R26-AS1, SEC24B, CPLANE2, SH3TC1, ARMC7, PLA2G12A, AK4, SIK3, DNAJC5, NDUFA6-DT, SHISA4, PTPRF, RNF40, FAM120B, DGKQ,
CRTC1, MYO18A, PAK4, MBD5, EPN2, ADAMTSL4, WNK4, ARRDC4, MIR4749, PTOV1-AS1, BCAT2, TAX1BP1, SAMD11, MORN1, WDR24, UNC119, UNKL, CERS1, ITGA5, PRMT7, SERPINH1, ARHGAP23, SQSTM1, LTC4S, TP53I13,
GKAP1, NFIC, ALKBH5, VTN, SEMA4F, RASSF7, OSCP1, OTUD5, NAA60, MIB2, C1S, PYGM, WNT3, CLEC16A, PRKCI, NCKAP5L, RFNG, LRRN4CL, SLC5A10, ABCC10, ABCC1, MMP25, ALOX12, FAM220A, KHDC1,
UNC5B, SIM2, GAPDH, GBE1, TMEM43, MLLT1, HDAC11, OGFR, RAF1, ATF7IP, ZNF584, PLEKHM2, PLA2G4C, NPLOC4, WTIP, AP3D1, B4GALT5, IQCC, EIF3C, FGF18, ZBED8, TBC1D24, ATP13A3, AXIN1, HSD17B14,
ZNF629, MIR324, ATXN2, MAPRE2, HCG18, PEF1, TOGARAM1, ABCG2, BCKDK, LOC100129518, MEIS3, GALNT2, PLEC, STXBP5, SPATS2, TTPAL, ASAP3, COX19, SH3GL1, TCTN1, TRIP12, IL17RC, ATP7A, CPLANE1, PNMA2,
XPO6, RPA1, PRH1, GDF1, CGGBP1, RHBDF1, DNAJC16, GLG1, MAU2, SLC9A1, RECK, SACK1G, BAIAP3, CTBP1-DT, STYXL1, METTL26, FCHSD1, GRWD1, KIF7, LAMA5, TNK2, POMT1, MARK4, GPN2, TRIM39,
PPIL4, INPP5K, HAPSTR1, PCDHGB5, KLHL26, ADAM17, ERCC2, RIPOR1, NICOL1, TNS2, UBB, CRK, NRG4, ZBTB4, PKD1P1, CBLB, CBX4, SLC38A10, PTP4A2, VPS39, PALM, CHD6, KANK2, EVA1B, PHLDB1,
CIDECP1, ANKS3, ZSCAN31, MBTPS1, CRLF1, MACF1, KDM1A, CACNA1G, ATP11A, WRAP53, TOR3A, SAXO2, SPG7, BMS1P20, ZNF594, POLR2A, NSD1, PITHD1, ANKRD13C-DT, RHBDL3, PRKD2, SPTBN1, PPP4R4, AP2A2, CEP85,
C3orf38, HSD17B4, BRPF3, UST, IFT70A, SCAF1, CHID1, FBF1, PLEKHA4, NECTIN2, LIME1, CHADL, NECAP2, PPP2R5D, ABCA11P, OSMR, HPD, FTL, COL6A1, TULP3, PLEKHA2, POM121C, SMO, SCARF2, ABHD15,
METTL16, LOC100506476, PLEKHM1, LOC100128105, AQP1, NUB1, DNASE1, SMG1, RNF216, SNAPC2, CEP19, NIPA1, ZSWIM9, CAPZB, TAF4, MED25, DNAI4, EVI5L, PTPN1, DDHD2, DNAJB4, DNASE1L2, SZRD1, TBCD, SERINC3,
ATN1, ELOVL5, MEGF8, CUL4B, TMEM121, IGFBP6, CBARP, PHRF1, BRF1, ATG9A, FZR1, ZNF853, GCC1, UBR4, CCDC120, SULT1A1, ZSWIM3, CLCN4, UCKL1-AS1, STUB1, BCAR1, DMPK, PAPSS2, SLC25A34, GINM1,
LRP8, CRHR1, TM2D2, DCTN5, BBS2, MUL1, AP1B1, STX16-NPEPL1, STK35, PRKRIP1, TJAP1, SULT1A2, AGAP3, ISYNA1, CDRT4, EFNB3, MED29, SKI, AGPAT3, SIRT7, ITPKC, CPOX, CACNA1H, ZNF875, LOC100507419,
LOC100652768, TECTA, CEBPD, TVP23C-CDRT4, ZSWIM6, PTMS, ANO6, VCF1, TP53BP1, INTS2, TAOK2, NXPH4, MDGA1, PDGFA, TSPAN9, RAB40C, TPSG1, FBXW11, FGFR1, PSMG3-AS1, PINK1, CHD3, WIPI2, NPEPL1, GRIN3B,
FNBP1, UTRN, ZDHHC14, PUM1, SON, ZNF610, OXTR, WFIKKN1, DEXI, HARS2, RABEP1, FBLIM1, DAPK1, ZNF263, CXorf38, SLC22A5, PIP5K1C, PIP4K2B, LOC100630923, ACIN1, CDC42EP4, SRSF4, PRPF6, MAP3K14, MAP1S,
WNK1, BET1L, SNRNP48, PDXK, ENGASE, AHCYL1, SYNPO, IQCK, JMJD8, PROSER3, CDK11A, MAN2B2, MTNAP1, ZGPAT, KNDC1, ZNF324, ZMYM4, ASIC3, MELTF-AS1, DNAAF8, SERINC1, ZNF876P, ZER1, GOLGB1, B3GAT3,
SIDT2, BAD, SLC66A2, NACC2, NUCB1, SNAI3, COPB1, MET, ZNF865, CADM4, CNTROB, IGFBP4, LRRC73, GPRC5B, TAB2, NACAD, PCDHB13, TP53, PCDHGB4, DDOST, MIER2, FAF2, USP40, CHRD, SLC25A1,
NPEPPS, GPR107, MIR22HG, CCHCR1, RAPGEF6, ZNF251, PTCH2, THBS4, ULBP2, EAF1, ATG12, PLD2, SEMA6B, MGAT3, NHSL3, ELOA-AS1, AKR7A2, GPR179, KRT7, LAG3, TNK2-AS1, SDC4, HELZ2, BICRA, MELTF,
BCAM, BNIP3, USP22, ECI1, DCTN1, DMAP1, SEL1L3, RARA, ARHGEF25, ABCB8, ID3, TMEM86B, C20orf204, PLBD2, MIEF2, PRPF8, SIX5, USP11, SLC16A5, DNAL1, SEPTIN9, AATF, DECR2, ARF2P, PHF12,
AURKC, SLC16A1, NEK7, PSMB2, RNF11

Low expression (913):
RPL29, DUSP7, UQCC5, FARSB, SCAMP1-AS1, MRPL44, PDCD4-AS1, EPC1, COPS9, COMMD3, CUL3, PHF7, MLLT10, RFX5, POC1A, DENND6A, UBE2F-SCLY, HSPA14, DCLRE1C, SELENOK, MASTL, LINC03124, CDC123, PSD, CERT1,
COPS8, ASAH1, RPP38, EIF4E, PLAA, LOC100506538, RBM39, FRAT2, COMMD3-BMI1, FOCAD, DUSP28, RBM17, ZNF799, GNL3, METAP1, BAP1, TTI1, ABCB7, PDHB, WDSUB1, HNRNPA1P10, NDUFAF7, ACY1, PPP1R7, UBE2F,
SCLY, ABHD14A-ACY1, GDI2, TMEM167A, SPCS1, C15orf61, FAM227B, KCTD6, IQCH-AS1, ZNF44, ILKAP, PRPF18, CISD1, UPF2, MTFR1, SEPTIN2, FBXO28, GTPBP4, ABI1, TMEM187, ZNF443, CCDC66, DPH5, NUDT5, C1QTNF9B,
SFXN2, FOXN3-AS1, TCTA, BMI1, DNAJC1, PDCD4, RRS1, USP6NL, MT-TQ, RPS27, C22orf15, LOC728323, UCK2, KBTBD8, FBH1, MT-TI, MTPAP, RNPEPL1, LINC01176, OSR2, CRADD, KICS2, METTL8, STK17B, ZNF440,
IL17RB, NHLRC2, RPP14, SPRYD4, CHML, WDFY2, ARMH3, SUV39H2, POLR3C, TPP2, C8orf44-SGK3, STAB1, UTP25, RNASEH1-DT, DPM3, TASOR, DECR1, RSU1, MTCH2, MCEE, BTF3, SNX31, RNF38, MIR4793, RTKN,
SNORA75, TP53INP1, AMER1, EXOSC1, MTERF4, ACTR8, DTYMK, MED7, LOC145783, STN1, MSS51, TXK, HMGN5, NDUFAF6, PET100, COX20, NSMCE4A, SNORD98, LCT, GLIPR1L1, KLHL9, APPL1, RPS20, MIR4263, SLC25A26,
LOC100505549, PDSS1, NHEJ1, ZNF438, BZW2, TPK1, LDLR, MIR3658, ASB14, WAC, CFAP97, BOLA2B, ZNF709, UPRT, SFXN4, FGFBP3, PASK, ZNF195, SAAL1, LRRC69, CYB5R4, ESD, TOMM5, THAP4, ZNF33A,
SCAMP1, MT-TV, TMA7, NT5DC2, LRP2BP, SEPHS1, RAD17, KGD4, SCART1, CSTF3, MIR4680, RPP38-DT, PA2G4P4, LOC100507460, ASB13, IFI27L1, SS18L2, MRPL48, SNORD54, BROX, ZNF823, ZNF433, IKZF5, CCNH, PTPMT1,
SLC25A12, KBTBD4, THNSL1, LOC100505932, LINC01816, LARP4B, SGK3, WASH7P, CHCHD1, YME1L1, WAC-AS1, TGS1, TEX56P, CNBD2, GUSBP15, MINDY3, SEC61A2, PDE12, RPSA2, RAD9B, PPP2R3C, DANCR, PDE7A, LOC100506753, MYBPC3,
TAF9, ING5, CUL2, WASHC5, ZNF248, ENTPD3-AS1, MRPL15, PI4K2B, MOB3B, CFAP418, DDX39A, LOC100507670, SNORD87, KIN, WDR37, CFL1P1, EIF3L, PABPC3, ZNF441, ZNF792, FASTKD1, DCP1A, MT-ATP8, ADCY4, IDI2,
ARHGAP12, GTF2H2C, NDUFAF2, SLC12A2-DT, ATF4, TRDMT1, EIF3D, POFUT3, HNRNPU, ANKRD37, MRPS16, UQCR10, PIN4P1, ATAD1, PPP3CB, NDUFA10, AGAP5, SNX25, ECI2, SEPSECS, PSTK, UQCRBP1, YIF1A, PRKAB2, MTAP,
RIPK2, PIGM, NVL, AXDND1, SNORD69, ABCC11, BUB3, MT-ATP6, ZMYND11, STK25, RAB18, DAZAP2, PBRM1, CLMP, ANKMY1, CHCHD7, LOC100630918, ATG10, LOC283693, CELSR3, PDS5A, IPMK, PDHX, KIF2A, LOC100507487,
TRAPPC13, ADAT2, BORCS7-ASMT, SLC26A5, ATE1, FBXO4, CNNM2, ZNF763, TAF3, CDK4, TKTL1, ZNF25, CLTA, HSPBAP1, RMDN2, TMEM62, BRWD3, PITRM1, CCDC62, BBIP1, GLE1, LOC100507258, IKBKE-AS1, POGK, ERP29,
CHCHD10, GHITM, PANK1, POLR2K, RSRC2, SNHG6, HEXA-AS1, RPL3, MANSC1, SNORD19B, ALKBH8, KAT5, ARL9, NEK3, RBM12B-AS1, ATP5F1C, FHIT, RAG1, NOP10, FANCF, RBL1, CAB39L, SMG7-AS1, XRCC4, TMEM97,
NEK4, RUMY1, C1QL3, NBN, MYD88, KIF5B, RFT1, PABPC1, MTND2P28, GLIDR, SNW1, ZNF846, ERGIC3, DNAH12, RASGRP3, PLEKHF2, MARCHF9, ATP5MC1, PRDM1, LIPA, C9orf78, SLC68A1, COMMD9, ABHD14B, SNORA55,
ANKRD16, NABP2, ARPIN, LOC145837, SLC10A5, SCAND1, AMPD1, RPS24, METTL2A, C9orf152, FAM86B3P, SLC35D4, ADK, DDB2, LIN52, PITRM1-AS1, SLC19A2, FCHO2, NIPSNAP3B, ZCCHC7, ACBD5, LOC440600, FRMD4A, MCMBP, EEF1G,
CKLF-CMTM1, NFX1, QRICH1, IRF2BP2, HDLBP, RPS13, IVNS1ABP, SNORA6, PIGA, RNF185, IKBKE, COPS5, ZNF670, CAPRIN1, RPL23AP7, FMO5, RPL30, NR6A1, HEATR1, PIP4K2A, UFSP2, SFR1, SRSF8, MT-TM, MAN1B1-DT,
SLC6A9, RNY5, DDTL, PTMA, ARHGEF9, SNRPD3, C1QTNF3-AMACR, SLC38A9, TARBP1, API5, LOC648987, COLEC11, FOXN2, LYPLA1, CFAP68, MAPRE1, TNFRSF10D, RELA, TASOR2, RIDA, DTD1, PCBP1, ABHD6, NDRG3, MRRF,
UQCRB, GGT1, AKAP19, TMEM268, MAST1, HSP90B3P, ZEB1-AS1, GAS5-AS1, TMEM68, AOX2P, NKAPP1, ZBTB37, LOC100508408, DIMT1, ZNF700, DPH6, RAD54B, H3P6, GON7, YOD1, DDX21, UBP1, DDT, PMS1, AIP,
MRPL33, RBBP9, MT-TF, RPLP0, LOC399900, RAMAC, PINX1, CKLF, NUDT13, PEX2, SNORD81, MCM10, TET2, PARGP1, AAR2, ZNF833P, POP1, NDUFS3, ATP5MK, UFC1, STEAP1, CATSPER2P1, SNUPN, PA2G4, CILK1,
TNFSF10, LOC730257, MT-TL1, CYP27B1, SAMD13, CTNNBL1, LRSAM1, SLC16A4, SNORD24, ZBED3, TNFRSF18, H3-3A, GLYCTK, RNF32-DT, NLN, DHRS7, MRPS21, CCAR1, NFATC4, MTHFD2L, MRPL24, ZNF485, HARBI1, MTHFD2, ENTPD1,
MCMDC2, TRAF6, LTAP1, OTUD6B, EPRS1, WDR12, LOC642361, AMACR, RPL13AP5, GGH, CTPS2, MIR7-1, SNRK, ABRACL, CIMAP1B, LYSMD2, BRK1, ARFGEF1, SNORA71B, TOMM22, VCPIP1, CATSPERD, ZNF571, INAVA, SLC2A12,
CFAP96, MGST1, PRDX2, RNF208, KLB, GSS, DMAC1, DCTN6, LOC100506248, CTSC, CSPP1, JMY, ANAPC15, XKR9, USP46-DT, ACBD6, IRS1, METTL13, GTF2H2C_2, SNORA26, GLT8D2, SEC14L1P1, SKIDA1, CAPN10, RABIF,
ARFGAP2, TPR, H4C8, SLC25A51, KLRG1, CREM, FARP2, GTF2H2, RPL22L1, HEY1, SORD, SNORD12C, COL9A2, MIR1244-1, GAS5, ZNF669, STAMBPL1, MTRNR2L2, SMIM26, METTL15, SHOC2, ZNG1F, ASAH2B, MYH7B, ZNF408,
BDH1, TPD52, DNAJC15, DNAJC9, H2BC17, DYRK2, SLC11A1, ABCA1, ISCU, PIGC, DGLUCY, SNED1, MON1A, BTG1, ZBTB5, SMYD2, NAP1L4, ANKRD36B, SNORD20, NDUFB8, DCLRE1A, MRPL9, OTUD6B-AS1, ASB1, CIMIP7,
GAL3ST3, TRAF5, BCL2A1, SLC4A5, EIF3M, CDKL1, VTI1A, TYMP, LOC100289361, ITGB1BP2, NAALADL1, LIPT1, TMEM267, NAT10, NARF-IT1, SLMAP, PTDSS1, RUFY3, KLHDC1, CMBL, SWT1, TMEM183BP, MKKS, LOC729088, TNFAIP8,
PDE4D, SH3BGRL, MIR9-3HG, SUGT1P3, SNORA32, CATSPERZ, DTWD1, NET1, ANKRD19P, ATP6V1B2, PER2, SUCLG2, GPR19, RPEL1, FNIP2, ZNF573, SLC16A14, RBIS, CCNY, ARHGAP21, AZIN1, DKFZP586I1420, CNNM3-DT, TBC1D12, BAG1,
MTMR9LP, TAF4B, MT-TA, SIGMAR1, ARMCX6, NT5C3A, METTL18, MRPL50, MITD1, ZNF296, PSMC3, TZMP1, POLR3A, LCOR, RPL19P12, FRAT1, LAMTOR2, STPG4, EDEM2, ACP5, SMC5-DT, ALKBH2, ENOX2, HHAT, SETD7,
RNR2, ZNF143, C19orf73, EIF2S2, CUEDC2, SNORD80, SNORA2C, PPP2R5A, ELOVL6, TTC3P1, POLE2, CREB3L4, CHD1L, PPP1R12B, POC1B, AIDA, TSG101, ECE2, CCDC107, RBM34, ACSL3, MTRNR2L1, TMEM123, PLA2G6, WARS2,
ETV3L, ZC3HAV1, FLJ32255, HNRNPA3P1, ZNF37BP, YBEY, STX17-AS1, AGGF1, SLC39A3, CROT, RGMB-AS1, ATG4B, ENKUR, RBM44, PMVK, ZC3H10, SNRNP35, GOLGA2P5, EFL1, SNORD37, SUPV3L1, ZNF706, UTP15, SLK, SPATA6L,
USP3-AS1, HDGF, MAP3K12, IFT54, CIMIP2B, EML2, PTP4A1, UQCC6, TAF1B, CWC27, SPIN4, LRRC37A4P, TTLL12, ANAPC5, LINC00339, ZDHHC9, LRFN3, HUS1, MBOAT1, SF3B6, FBXL15, CDC26, PPWD1, ENTPD1-AS1, ATPSCKMT,
SHLD2, CTSS, TCN2, SMIM15, ALDH18A1, FABP6, MTRNR2L8, THADA, CCNJ, FLJ42351, GORAB, ACOT1, SGPP2, PLAGL2, ZBTB14, SLC35C1, FKBP7, H2AC20, SDHAF3, KLF6, CDC7, SOS1-IT1, SLC4A7, CCDC125, NAA16,
NCKAP1L, BORCS7, PELI1, UQCC1, ZCCHC9, RCN1, LZTFL1, PRIM1, C3orf18, GSTO2, ACOT2, SMC3, ANKRD26, SNRPE, SMA4, PCOTH, C19orf38, SNORA23, KAZALD1, NBAS, LEKR1, MINDY1, SLC13A3, RPS6, ADSS2,
PGAP2, PUM2, PRRG2, AP3B1, ALDH9A1, LOC148709, CDK7, IMP3, LRRCC1, MIR3620, RMDN1, C11orf58, MAML3, NHSL1-AS1, ZNF77, SRRD, MCCD1, DSN1, GMFG, HIPK3, HNRNPF, PDCL3, SKA2, EIF2D, MFSD6,
PRKCD, CDK5RAP1, SLC38A5, PSMA3-AS1, ANAPC16, MAX, ARMC1, TCEANC, ZFAND1, NOL12, HSD17B7, MRPL34, ANK3, CTHRC1, MXD1, NSA2, BCCIP, FBXO25, FNBP4, RPS23, FH, EXOG, C14orf93, MT-TD, VPS72,
IFIT5, TMOD4, GUCY2C, CFAP20DC, CAMK2N2, TIMM10, TTC32, RPL14, C3orf52, METTL25, DHODH, OTUD1, GSAP, CYCS, GPR68, HESX1, RPL7A, RASSF1, FMC1, SLC25A45, AFG2B, ACP7, DPM2, GLT8D1, SPATA24,
TFIP11, CCDC51, PNP, LOC81691, MPL, SEPSECS-DT, CNIH4, ASCC1, LZIC, VGF, SNORD36C, PIGW, FAM13A-AS1

Set: NCI-H2595
cell line derived from lung (Klijn et al., Nat. Biotechnol., 2015)
